Organism: Homo sapiens
Source: Probes & Drugs

Targets (4):
- GPR35 (G protein-coupled receptor 35): cellular pActivity 5.97
- FPR3 (formyl peptide receptor 3): cellular pActivity 5.42
- CCR1 (C-C motif chemokine receptor 1): biochemical pActivity 7.23
- GPR65 (G protein-coupled receptor 65): cellular pActivity 5.62

Compound: BX 471
